ZNF8 (zinc finger protein 8)
Homo sapiens, ChEA3 tissue library, upper GI

Content: genes co-expressed with the factor in samples of this tissue

Co-expressed genes (300):
ZNF556, RPS6KA5, CCDC144BP, GCM1, FBXO15, RP11-266L9.1, PARP15, ADAMTSL3, IGHVII-30-43, TNFRSF19, PLIN5, MYO15A, AP002962.1, CFAP69, FAM106A, PCDHA4, CLN3, INO80C, ZNF445, GSTT4, RP11-749H20.3, SLC35E3, C2CD3, CCDC122, RILPL1,
MGAT4C, CCDC169, CDKL5, LPAL2, ASB3, TTC7B, MCF2L2, GYG2P1, FSIP2, SPMIP3, ARHGAP15, ZNF774, C2orf92, ZC3H11D, FCRL5, ZNF101, PUS7L, RP11-32P22.1, TRAPPC3L, ZNF37BP, SCD5, KPNA5, USP32P1, EEF1DP4, KRTAP5-7,
CYB5R5, ZBTB8A, CFAP54, USHBP1, C2orf15, CLN5, NRBF2P3, NF1P9, TFPI, WDPCP, RAB2B, RP11-111M22.2, TRMT112P6, BPIFC, HLA-DQA1, RP11-1084J3.1, KRT90P, PAICSP4, XAF1, C11orf21, SPDYE22P, SEC14L6, PRDM13, ADGRD2, NOPCHAP1,
FFAR2, GSG1, DMRT2, ZNF662, GNRHR2, REL, DDHD1, GNGT2, NTAN1P3, TSPAN32, CTD-2521M24.4, MOSPD2, GAPDHP76, ACSM4, RP11-195F19.5, RPAP2, AC008132.13, ALOX12P2, AL023875.1, HCAR1, GPR137C, TMEM212, HERC2P8, RP11-580J4.1, ACOT11,
MORC1, YPEL4, HTN1, MIR1915HG, AC073333.1, CCL28, CYSLTR1, FAM241A, NPM1P24, TMC2, RP11-252A24.2, HADHAP1, PADI4, AC002543.2, NEDD4, RP11-453D16.2, HERC2P5, SSTR2, PDZD7, CHIC2, POM121L1P, SRD5A1, FRK, KCNV1, USP9YP4,
ACBD7, KCNF1, PPIAP31, TNFRSF9, CCDC144A, ZNF471, OPHN1, MEIOC, RHAG, MPV17L, ZNF91, NXNL2, SAG, ATP1A4, CR1L, KCNE4, KB-1980E6.2, FAM228B, ORC4, PLA2G2C, MIPOL1, KLRD1, TMEM45A, NFX1, C2orf81,
TCAF2, GOLGA2P9, MMS22L, ZNF490, SCLY, TMPRSS9, SERPINI1, OR7D2, AP4S1, CYP46A1, SLC25A45, ACSM2A, HTRA4, MAB21L3, ZNF396, SLC10A1, NUGGC, SLC35D4, L2HGDH, RP11-74M13.4, RP11-286N22.8, FER, CA5A, LIN54, METTL16,
GCLC, SPATA6L, ZNF713, PDE6A, ANKS4B, NXPE3, ZBTB8B, CICP11, FYB2, ZNF480, ZNF544, RCC2P3, C5AR2, KLF1, AMY1A, C6orf163, PDE12, HMBS, TOGARAM2, ZSCAN30, RP11-341D18.2, MGST3, XKR9, ASTN2, ZNF280D,
SYTL2, SPTLC3, EPB42, RP11-570J4.2, ADAM32, HYKK, LPIN2, ZNF224, CACNA1A, MEFV, ZNF506, KYNU, LRRC74B, NIM1K, SPP2, RNFT2, TRAPPC2, ABRAXAS1, SLC25A30, KCNC4, SCN7A, METTL21A, SELENBP1, SRRM4, SECISBP2,
ZNF527, RP11-574F21.3, PXMP4, NAV3, CFLAR, COA4, ANKRD55, AKAP11, ATXN3, RPL21P122, SLC14A1, TFDP2, CT45A8, SLC25A11, REXO1L1P, INTU, LYL1, ETFBKMT, SMAD2, SZT2, RUNDC3A, KIR3DX1, SHISA9, ATP9B, POTEC,
RP11-363E6.1, HBBP1, ATP10B, FEM1A, RP11-274M17.1, ZNF542P, NTAN1, SNX29P2, LCLAT1, PTPRN2, PGBD4, FAM111B, KCNJ14, TOX4, CHST12, ZNF283, ANKRD26P1, FTO, TBC1D8B, ITPRIPL1, IQCF3, SERTAD4BP, GRAMD4P3, CCDC159, KIAA1328,
FAM133CP, RPL13AP2, CTCFL, TRIM60P18, TMEM14B, ADAMTS4, PSPN, IGSF22, TRIM58, TPTEP1, ZNF439, CATSPERD, TLCD2, ZNF844, CT476828.21, CT476828.5, COLEC12, ARL13B, FBXL20, DNASE1, GOLGA8EP, SLC18A1, ZNF451, SOD2, POLR3GL
